Organism: Schizosaccharomyces pombe
Source: Gene Ontology annotations
Aspect: cellular component
Evidence codes: IDA direct assay

Genes annotated directly (2):
- slf1 (protein Slf1): part of, IDA PMID:25009287
- skb1 (protein arginine N-methyltransferase Skb1): part of, IDA PMID:25009287

GO term: lateral cortical node
A protein complex that is anchored at the cortical face of the plasma membrane, and contains proteins involved in regulating cell cycle progression. In Schizosaccharomyces pombe, lateral cortical nodes are several megadaltons in size, and contain Slf1, which anchors the complex at the membrane, and the methyltransferase Skb1 in stoichiometric quantities, and may contain other proteins.
Identifier: GO:1990463
Synonyms: Skb1-containing cortical node
Parent terms: is a protein-containing complex; part of lateral cell cortex
